microRNA set: ASB13
Species: Homo sapiens
Database: miEAA, miRTarBase mature

microRNAs (2):
hsa-miR-148b-3p hsa-miR-181b-5p
